GO term: bile-salt sulfotransferase activity
Species: Macaca mulatta
Database: Gene Ontology annotations
Description: Catalysis of the reaction: 3'-phosphoadenosine 5'-phosphosulfate + taurolithocholate = adenosine 3',5'-bisphosphate + taurolithocholate sulfate.
Identifier: GO:0047704
Synonyms: bile-salt sulphotransferase activity
Parent terms: is a sulfotransferase activity
Aspect: molecular function
Evidence codes: IEA electronic annotation

Genes annotated directly (1):
- SULT2A1 (sulfotransferase family 2A member 1): enables, IEA
